Organism: Homo sapiens
Source: GenCC gene-disease validity submissions

Genes (1):
- KLHL3 (kelch like family member 3): strong (autosomal dominant, Ambry Genetics); strong (autosomal recessive, Labcorp Genetics (formerly Invitae)) PMID:251318 PMID:251340; strong (autosomal dominant, Labcorp Genetics (formerly Invitae)) PMID:22266938 PMID:22406640; supportive (autosomal dominant, Orphanet) PMID:22073419; 3 more

Disease: pseudohypoaldosteronism type 2D
Identifier: MONDO:0013781
